Organism: Homo sapiens
Source: Comparative Toxicogenomics Database

Therapeutic target genes (4):
- BMP2 (bone morphogenetic protein 2): PMID 27394662
- BMP7 (bone morphogenetic protein 7): PMID 27394662
- GDF2 (growth differentiation factor 2): PMID 27394662
- PTH (parathyroid hormone): PMID 16094769

Marker or mechanism genes (9):
- DKK1 (dickkopf Wnt signaling pathway inhibitor 1): PMID 22504420
- IRX5 (iroquois homeobox 5): PMID 22581230
- LRP5 (LDL receptor related protein 5): PMID 22504420
- MEPE (matrix extracellular phosphoglycoprotein): PMID 22504420
- MIMS1 (mitochondrial inner membrane structural 1): PMID 22504420
- SLC25A13 (solute carrier family 25 member 13): PMID 22504420
- SPTBN1 (spectrin beta, non-erythrocytic 1): PMID 22504420
- TGFBR2 (transforming growth factor beta receptor 2): PMID 20358619
- TNFRSF1B (TNF receptor superfamily member 1B): PMID 15071724

Disease: Fractures, Bone
Identifier: MESH:D050723
